Organism: Mus musculus
Source: miEAA, GO Annotations indirect mature

microRNAs (15):
mmu-miR-466c-3p, mmu-miR-764-3p, mmu-miR-466b-3p, mmu-miR-200b-3p, mmu-miR-374b-5p, mmu-miR-410-3p, mmu-miR-3102-3p, mmu-miR-145b, mmu-miR-369-3p, mmu-miR-124-3p, mmu-miR-3093-5p, mmu-miR-344e-3p, mmu-miR-344d-3p, mmu-miR-742-3p, mmu-miR-466p-3p

microRNA set: sex determination (GO:0007530)
